Transcription factor: DBX1 (developing brain homeobox 1)
Species: Homo sapiens
Database: ChEA3 tissue library, lymphatic
Content: genes co-expressed with the factor in samples of this tissue

Co-expressed genes (300):
CACNA1I, CALY, GPR139, WDR95P, NLRP3, FGF6, AC103563.2, KRTAP13-1, TMF1P1, GU182357.6, OR4D2, RFPL2, MAGEA7P, RP13-150K15.1, CLDN17, PDCD1, TRIM64DP, PNMA3, DASS-161H22.6, CYP2A7P1, CATSPER4, CASP1P2, OR4K8P, KRTAP10-4, MYO16,
AC013269.5, BICD1P1, PIK3IP1, RP11-332P22.2, HTR1A, SPANXA1, SPANXA2, GOT1L1, OR9K2, TEKTL1, RP11-274E7.1, SAXO1, PBX4, GPR32, OR4D11, CHIAP1, OR4L1, OR9G4, FAM47B, OR4K14, OR52A1, SLC22A6, S100A7P3, OTOP2, OR10S1,
OR1E3, OR8U3, TRIML1, NEU2, OR4C10P, KRTAP10-3, NT5C1A, SLC29A4P2, OR2B11, RP11-321E2.2, GNAI2P2, AC009474.1, SPATA31A3, CTD-2272G21.3, GRXCR2, TRMT112P7, UGT2A2, OR7C2, TRIM51JP, OR10P1, PTGER4, RP5-965K10.3, BNIP3P35, RP11-63K6.5, GML,
VWA3A, IFNA17, OR4C3, OR11G2, LALBA, MORC1, DEFB118, HTR3D, TAAR5, SYNGAP1, JUNB, OR8J1, DEFB129, TSPYL2, PROP1, GPR149, OR4C7P, OR2G2, OR2T4, PPP6R2P1, AREG, NCAN, SPPL2C, ARID5A, DEFB112,
OR5K4, CXorf66, MAF, PRAMEF6, OR4C9P, APBA2, CNGA3, RP3-474G15.1, IGHV3-33-2, HNRNPCL3, RARRES2P11, RP11-583F24.3, PRAMEF25, ZNRF4, OR8K1, NLRP13, OR52R1, KRTAP6-1, OR5T3, DEFB107A, TRIM48, OR4F8P, OR10A7, RAET1M, KRTAP24-1,
FEZF1, OR5AS1, OR4B1, OR8K3, JUN, RP11-578F21.4, DEFB107B, KRTAP6-2, RP11-12L8.2, EPGN, PRAMEF28P, ZAN, CIMIP4, OR51G2, SPATA31C2, ZFP36L2, OR4C49P, PRDM1, KRTAP20-2, SPATA31E2P, OR9I1, OR4N5, OR8I2, OR4K13, UBTFL2,
ACTRT1, KRTAP9-4, SIRPG, PMCH, GAS2L2, PRR20A, PRR20B, PRR20D, PRR20E, PPBPP1, OR2B3, RP11-1396O13.15, OR5T1, KRT76, DEFB128, KRT3, ATP8B2, SSX11P, VN1R6P, BUD31P2, OR5D18, GSTA11P, OR5H14, IGHV1OR21-1, DEFB104A,
TBC1D21, CYP2A13, OR7G2, RP11-19P22.7, FGF19, HNF4GP1, RP11-408E5.6, DRD2, AC104772.1, EI24P4, OR5AR1, OR5H1, DNM1P32, KRTAP9-2, OR6P1, MUC2, ZNF831, ELSPBP1, AC068042.1, SPATA19, STRA8, PRAMEF18, CATSPERD, SPANXD, CCT8L2,
OR2M4, KCNK18, RP11-471N19.1, OR4A16, MC3R, OR51T1, DEFB105B, ADAM30, CSHL1, OR52M1, SLC22A14, ABCC1, OR2J1, OR4A21P, OR7G3, OR9Q2, DEFB106B, OR10J3, OR51S1, OR51A7, AC060834.2, FCN1, OR51D1, OR5M10, OR6C65,
OR5T2, CTD-2200P10.1, CEND1P1, REXO1L6P, OOSP2, FAM47DP, OR14C36, OR1A1, CPNE9, OR4S2, TAS2R38, UBTFL7, TRIM49C, RP11-475C16.1, RP11-220H4.2, OR51F2, PPAN-P2RY11, TRIM51G, SPATA31A1, OR5B3, OR4D5, PDHA2, PRAMEF30P, SEMA4D, USP17L13,
OR6B2, SPAG11A, TRAV3, DRD5P2, KRTAP6-3, SPATA31F2P, IFNL4P1, OR4K17, OR1J4, OR5M1, OR52L1, RP11-24M17.5, OR4A42P, RP11-1379J22.7, OR6K6, KRTAP22-1, ZSWIM5P3, OR1D2, LYZL2, OR56A4, SLAMF6, AC116050.1, SLC32A1, SPANXN3, CDK5R1,
SIGLEC18P, IGHV2OR16-5, OR4F15, PRNT, OR10H5, TRIM77, RADX, MUC7, OR5K3, FFAR3, PRSS54, GPHB5, OR11H2, KRTAP3-2, RP11-137P24.5, ZSWIM5P2, IFNA7, KRTAP1-3, TGM6, OR4K1, DUX4L33, OR7D4, DEFB121, OR9G1, CH17-223I5.7
